# 12894235-Table2

Organism: Homo sapiens
Source: Harmonizome dataset GeneSigDB Published Gene Signatures
Set type: PubMedID
Association: gene-PubMedID associations by PubMedID of publication reporting gene signature
Measurement: association by data aggregation

Genes (20):
PSMC1, NDUFB1, PSMB7, KHDRBS1, NONO, CLEC2D, RAN, NDUFB3, PSMA2, PSMA3, PSMB3, NDUFS4, VBP1, PSMB1, CTNND1, PSMB4, NDUFA5, ARPC3, UBE2N, RNPS1

Study: PMID:12894235
Link: http://genesigdb.org/genesigdb/signaturedetail.jsp?signatureId=12894235-Table2
